Disease: Macrocephaly/Megalencephaly Syndrome, Autosomal Recessive
Species: Homo sapiens
Database: Rat Genome Database disease ontology annotations
Identifier: DOID:9005840
Synonyms: Fryns Dereymaeker Haegeman syndrome; intellectual disability, macrocephaly, short stature and craniofacial dysmorphism; macrocephaly/megalencephaly syndrome, autosomal recessive; Mental Retardation, Macrocephaly, Short Stature and Craniofacial Dysmorphism; MGCPH; TBC1D7-related condition
Parent terms: is a intellectual disability; is a Macrocephaly; is a Dwarfism
Evidence codes: IAGP association of genotype and phenotype

Genes annotated directly (1):
- TBC1D7 (TBC1 domain family member 7): IAGP from OMIM
